Disease: non-syndromic X-linked intellectual disability 100
Species: Drosophila melanogaster
Database: Alliance of Genome Resources disease annotations
Description: A non-syndromic X-linked intellectual disability characterized by mild to moderate intellectual disability that has material basis in hemizygous mutation in the KIF4A gene on chromosome Xq13.1.
Identifier: DOID:0112040
Synonyms: INTELLECTUAL DISABILITY, X-LINKED 100; MRX100; XLID100; X-linked intellectual developmental disorder 100; X-linked mental retardation 100
Parent terms: is a non-syndromic X-linked intellectual disability; is a X-linked recessive disease
Evidence codes: IEA electronic annotation

Associated genes (1):
- Klp3A (Kinesin-like protein at 3A): implicated via orthology, IEA based on KIF4A (Hsa)
